Gene list: 2-MERCAPTOBENZOTHIAZOLE
Species: Homo sapiens
Database: Harmonizome dataset DGIdb Drug Targets 2026
Link: https://dgidb.org/results?searchType=drug&searchTerms=2-MERCAPTOBENZOTHIAZOLE
Set type: drug
Association: protein-drug associations by data aggregation and curation
Measurement: association by data aggregation

Genes (8):
- IDO1 (indoleamine 2,3-dioxygenase 1)
- KAT2A (lysine acetyltransferase 2A)
- HPGD (15-hydroxyprostaglandin dehydrogenase)
- KDM4E (lysine demethylase 4E)
- ALDH1A1 (aldehyde dehydrogenase 1 family member A1)
- VDR (vitamin D receptor)
- NFE2L2 (NFE2 like bZIP transcription factor 2)
- EHMT2 (euchromatic histone lysine methyltransferase 2)
